Organism: Homo sapiens
Source: miEAA, miRPathDB Reactome mature

microRNAs (4):
- hsa-miR-193b-3p
- hsa-miR-215-5p
- hsa-miR-192-5p
- hsa-miR-99b-3p

microRNA set: Presynaptic phase of homologous DNA pairing and strand exchange
